sitosterolemia 1
Danio rerio, Alliance of Genome Resources disease annotations

A sitosterolemia that has material basis in homozygous or compound heterozygous mutation in the ABCG8 gene on chromosome 2p21.

Identifier: DOID:0070634
Synonyms: STSL1
Parent terms: is a sitosterolemia
Evidence codes: IEA electronic annotation

Associated genes (1):
- abcg8 (ATP binding cassette subfamily G member 8): implicated via orthology, IEA based on ABCG8 (Hsa)
